# Abnormal cerebellar peduncle morphology

Organism: Homo sapiens
Source: Human Phenotype Ontology gene annotations

An anomaly of the cerebellar peduncles. The superior, middle, and inferior cerebellar peduncles emerge from the cerebellum. The superior cerebellar penduncles connect the cerebellum to the midbrain, the middle cerebellar peduncles connect the cerebellum to the pons, and the inferior cerebellar peduncle connects the medulla spinalis and medulla oblongata with the cerebellum.

Genes with this phenotype in their diseases (5):
- CYP27A1 (cytochrome P450 family 27 subfamily A member 1): Cerebrotendinous xanthomatosis (ORPHA:909, frequent)
- LMNB1 (lamin B1): Adult-onset autosomal dominant leukodystrophy (ORPHA:99027, frequent)
- SACS (sacsin molecular chaperone): Autosomal recessive spastic ataxia of Charlevoix-Saguenay (ORPHA:98, frequent)
- CST3 (cystatin C): autosomal dominant adult-onset leukodystrophy without amyloid angiopathy (OMIM:621214, 14/15)
- CDK4 (cyclin dependent kinase 4): primary autosomal recessive microcephaly 31 (OMIM:621507, 1/2)

Further genes annotated to more specific terms (12):
AHI1, ARL3, CEP290, CLCN3, CSPP1, FLI1, INPP5E, KIAA0586, LAMA1, NPHP1, TMEM216, TMEM67

Identifier: HP:0011931
Synonyms: Abnormality of the cerebellar peduncle
Parent terms: is a Abnormal cerebellum morphology; is a Abnormal brainstem white matter morphology
Child terms with annotated genes: Abnormal superior cerebellar peduncle morphology (12)
